Disease: growth hormone insensitivity syndrome with immune dysregulation 1
Species: Mus musculus
Database: Alliance of Genome Resources disease annotations
Description: A syndrome that is characterized by short stature due to insensitivity to growth hormone and that has material basis in homozygous mutation in the STAT5B gene on chromosome 17q21.
Identifier: DOID:0080836
Synonyms: GHISID1; growth hormone insensitivity due to postreceptor defect; growth hormone insensitivity syndrome with immune dysregulation 1, autosomal recessive; growth hormone insensitivity with immune dysregulation 1; growth hormone insensitivity with immune dysregulation 1, autosomal recessive; growth hormone insensitivity with immunodeficiency
Parent terms: is a autosomal recessive disease; is a Growth Hormone Insensitivity with Immune Dysregulation
Evidence codes: IEA electronic annotation

Associated genes (2):
- Stat5b (signal transducer and activator of transcription 5B): implicated via orthology, IEA based on STAT5B (Hsa), stat5a (Dre)
- Stat5a (signal transducer and activator of transcription 5A): implicated via orthology, IEA based on stat5a (Dre)
